# IRBESARTAN

Organism: Homo sapiens
Source: DGIdb

Targets (7):
- AGTR1 (angiotensin II receptor type 1): inhibitor; ChEMBL, GuideToPharmacology, TEND, TTD, TdgClinicalTrial
- APOB (apolipoprotein B): PharmGKB
- APOE (apolipoprotein E): NCI
- CYP1A2 (cytochrome P450 family 1 subfamily A member 2): NCI
- CYP3A4 (cytochrome P450 family 3 subfamily A member 4): DTC
- SLC10A1 (solute carrier family 10 member 1): inhibitor; GuideToPharmacology
- SLC2A4 (solute carrier family 2 member 4): NCI
